# Hypoinsulinaemia (disorder)

Organism: Homo sapiens
Source: DisGeNET, all sources
Class: Disease or Syndrome

Score 0.1 to 0.3 (16):
- GCK (glucokinase)
- HNF4A (hepatocyte nuclear factor 4 alpha)
- BLK (BLK proto-oncogene, Src family tyrosine kinase)
- CEL (carboxyl ester lipase)
- INS (insulin)
- PDX1 (pancreatic and duodenal homeobox 1)
- KCNJ11 (potassium inwardly rectifying channel subfamily J member 11)
- NAB2 (NGFI-A binding protein 2)
- NEUROD1 (neuronal differentiation 1)
- PAX4 (paired box 4)
- STAT6 (signal transducer and activator of transcription 6)
- ABCC8 (ATP binding cassette subfamily C member 8)
- HNF1A (HNF1 homeobox A)
- KLF11 (KLF transcription factor 11)
- APPL1 (adaptor protein, phosphotyrosine interacting with PH domain and leucine zipper 1)
- RNF125 (ring finger protein 125)

Score below 0.1, mostly text-mined (20):
- ABCA1 (ATP binding cassette subfamily A member 1)
- AKT1 (AKT serine/threonine kinase 1)
- BMAL1 (basic helix-loop-helix ARNT like 1)
- CASR (calcium sensing receptor)
- ESRRA (estrogen related receptor alpha)
- PTK2B (protein tyrosine kinase 2 beta)
- G6PC1 (glucose-6-phosphatase catalytic subunit 1)
- IL1B (interleukin 1 beta)
- KCNJ3 (potassium inwardly rectifying channel subfamily J member 3)
- KCNJ5 (potassium inwardly rectifying channel subfamily J member 5)
- PBX1 (PBX homeobox 1)
- PTEN (phosphatase and tensin homolog)
- RPS6KB1 (ribosomal protein S6 kinase B1)
- SLC2A2 (solute carrier family 2 member 2)
- SREBF1 (sterol regulatory element binding transcription factor 1)
- CNBP (CCHC-type zinc finger nucleic acid binding protein)
- NR0B2 (nuclear receptor subfamily 0 group B member 2)
- ATG7 (autophagy related 7)
- FGF21 (fibroblast growth factor 21)
- KCNH6 (potassium voltage-gated channel subfamily H member 6)

UMLS: C2748055
